Transcription factor: SOHLH1 (spermatogenesis and oogenesis specific basic helix-loop-helix 1)
Species: Homo sapiens
Database: ChEA3 tissue library, hematopoietic
Content: genes co-expressed with the factor in samples of this tissue

Co-expressed genes (300):
RP13-77O11.8, SSX15P, CTC-360G5.8, MAGEA9B, HAPLN2, REEP6, YDJC, ITPKA, FOXL2, COLGALT2, TMUB1, LONP1, NOTUM, GAGE2A, SLC4A2, HMGA1P1, RP11-805F19.4, SEPTIN5, PKP3, GBX2, OPLAH, CBS, PYCR1, SNCG, DUSP13B,
ABCA3, CHAC1, VCX3A, VCX3B, SYNGR3, RP11-622O11.5, TMEM198, VARS1, LRRC4B, ARHGEF25, FGF21, B4GALNT1, HDGFL1, LINGO1, FLNC, GOLGA2P7, ATF5, MAGEA2B, ROR2, CD164L2, B4GALNT4, GAGE12F, GAGE12G, ARVCF, SLC25A1,
RP11-402P6.12, FOXD3, GAL, KISS1R, SESN2, CTAG2, GDF15, HOXB9, ARHGAP39, GJD3, CELSR2, MAGEA12, TMEM247, SDF2L1, DDIT4, ECI1, TMEM54, CCNO, GAGE2E, CIMAP1D, ASNS, GRIN2D, FDXR, TRIB3, RHOXF2,
MAGEA2, CTXN1, LTBP4, RFPL4B, CYP2F2P, UNC5B, CCDC116, RAC3, MAGEA3, CBARP, VCX2, PRAME, C1QL4, BCL2L12, KLK13, AARS1, MAGEA6, UBE2S, VCX, HMGA1, AMH, KCNH2, SPRR2D, MDK, GAGE1,
AC234582.2, ETV4, CSAG1, DVL1, SERPINC1, YIF1B, SPATC1L, TNNI3, SLC26A10P, CDT1, SPTBN2, TNNT1, CPZ, HCN2, MAGEB1, TUBA3C, CSAG3, C19orf81, CDC42EP1, PAGE5, ICAM5, MAGEB2, RP11-152F13.10, MIMS3P, HOXC9,
LMTK3, AP1S1, VPS37D, RP11-357K9.2, IQSEC2, KLC2, DLX1, ASNSP1, RP6-186E3.1, CDC45, SPDYC, SARS1, HEPH, RP11-259P6.3, ENDOG, SIX5, PAGE1, DGCR2, RAP2CP1, CT47A10, CT47A2, CT47A3, CT47A4, CT47A5, CT47A8,
CT47A9, ERICH2, ALDH1A2, OPN1MW2, NFKBIL1, BCAN, RNF187, CT55, HIC2, STAR, FOXA3, CICP23, JAG2, XAGE1A, HYOU1, RCOR2, AC004556.1, CDK5R2, FEV, TRAP1, NOC2L, UBE2SP2, MAGEA4, AC012512.1, MED15,
FMR1NB, RANBP1, MYRF, GPRIN1, VENTXP3, ADAMTS14, COMTD1, KRT19P1, SCRT2, POPDC3, RP11-104C4.4, CCDC106, NSMF, AC009133.22, LSR, CATSPERZ, SCG3, TRIM67, PPFIA3, NYAP1, CNTFR, RP11-834C11.12, MTSS2, VGF, POLRMT,
DSCR8, NCOR1P2, DNASE1L2, TFAP2B, ASPNAT, NEFL, L1CAM, DYNC2I2, PHF21B, XAGE1B, CHGA, LSM4, MRPL41, PRPH, CDH24, GTPBP2, SLC1A5, MAB21L1, RPL8, ISL2, INA, TNFRSF8, STMN2, HMX3, TH,
CELF3, TPBGL, ESRRA, CTD-2134P3.2, SHMT2, RP11-86K22.1, HAND2, SRRM3, SLC18A3, MARCHF11, CYC1, XAGE3, RPS2, PKMYT1, NEFM, PHYHIPL, CKB, NSG2, UBAC1, PDAP1, SHC3, PIM1, GLIS2, PCDHA8, PLXNA1,
PHGDH, PTMS, HOXC5, CCDC71L, CT47A11, TAGLN3, CDC34, FABP6, MAP2, SNAP91, PCSK9, NR2F6, GAGE12J, HRH3, GNAO1, EEF1A2, MAB21L2, FAM163B, HOXC8, LRRTM1, NMNAT2, SNTA1, MAGEA1, CSPG5, HMX1,
UBE2M, TLX2, CH17-140K24.5, GRIA2, CPLANE2, MYCN, MAG, KRT12, CPLX2, GDF2, RP11-215A19.2, PFDN6, PACSIN3, VIP, HIRA, PHOX2A, RGS5, NRCAM, MDH2, NMU, PYCR2, BOP1, USP20, PPDPFL, CHCHD2
